Organism: Homo sapiens
Source: Harmonizome dataset GeneRIF Biological Term Annotations
Set type: biological term
Association: gene-biological term associations from literature-supported statements describing functions of genes
Measurement: association by literature curation

Genes (257):
CAMKK1 PRKCE GNA11 C3 STK11 LAT2 PLA2G2D ARF1 EZR GTF2I NR1H2 IPMK FASLG PLCG1 IL15 GPLD1 SAA1 SH2D1B PLCB2 PLAAT3 TP53 LPIN1 MME CBL PARD6A
LIPG CXCR3 KLRK1 FAS CD44 CXCR2 CCR5 PRKCD PRKN KCNH2 APOA1 CASR KCNQ3 TGFB1 CTNND1 PNPLA3 CERK PTGS1 TRPM7 PLA1A TRPC6 LAG3 RHOA PLA2G4C THPO
RAP2B ITGAV PLCD1 ZAP70 CCL21 LOC729978 ENPP2 PLCB4 PLA2G5 EGFR DGKZ CTNNA3 PLD3 PRKCZ ARF6 HCRTR1 BCL2 PLCH2 DRD3 PLA2G7 CCL19 FLOT1 AHNAK VAV1 APOB
CRHR1 PRKCB GNB3 TSNAX SOD1 KCNQ2 PLCZ1 PLCB3 JAK3 HRH1 ENPP7 DDHD2 JUN EGF IL6 F2R HLA-DQB1 ITGA4 GRB14 SNCA PLA2G12A ITGB4 GHSR CTNNB1 PLAA
CCL23 AGTR1 SERPINF1 RABEP1 PTEN GP6 CD9 PRKCA VAV3 CD2 RAC1 PLCG2 FGFR1 LEP PLCD3 STIM1 CSK ADIPOQ PARD3 VWF MPO ITPR1 ITGB2 IFNG AQP9
BAX AGT PLA2G15 RPS6KB1 HLA-DQA1 PLD1 PIP5K1C PLCE1 RPS6KA5 OXTR TRPC7 ITGB3 F2RL3 IL13 CRTC1 LYPLAL1 NR1H3 F2 MYC VEGFA PON1 BTK PI4KA ADCYAP1 BDKRB2
RPS6KA3 PLA2G10 MAP2K3 LGALS3 TNFRSF1A TRA PRKCQ PLA2R1 S1PR3 SELE TPSAB1 PML NRG1 FCGR3A BDNF CDH5 APP GPR68 VILL CYP2E1 RAPGEF3 LAT GRB2 CXCL8 PLA2G6
APPL1 JAK2 ADAP1 CHRM3 TNFRSF1B FCGR2A PKN1 SPHK1 BANK1 SEMA4D AKT1 ICAM1 ANGPT1 PTH1R NEWENTRY PRKCG PIK3CG PLA2G2A APOD CD244 MAPK8 CXCL12 GORAB SRC BDKRB1
ADORA3 PLXNB1 RASGRP1 PPP2R2B P2RY4 CALM1 CHRM2 PLA2G4A RRAS HLA-DRB1 SST PIK3C3 VAT1 EIF4EBP1 ATF2 CTTN PTGS2 CDH1 WDR36 DEFB4A RAP1B EP300 SYK GNAI1 PDZK1
UBASH3B MTOR EDN1 P2RY6 DRD2 PLAAT1 BLK PLCB1 GRK2 CRP PLA2G1B PTGFR ITGA2B ALOX12 ARF4 PLA2G3 ALOX5 CTLA4 DNASE2 TEC CD28 PIK3R1 PRNP CSF1 TRPC3
CASP3 PLD2 GNAQ MYBL2 MFGE8 ERBB2 CCL2

Gene set: phospholipase
